377 min post first-cleavage Ce
Caenorhabditis elegans, WormBase development annotations

The time period encompassing the 377th minute post first cleavage at 20 Centigrade with respect to Sulston's lineage tree.

Identifier: WBls:0000488
Parent terms: is a occurrent; is a C. elegans life stage occurring during bean embryo; part of bean embryo Ce

Genes expressed at this stage: WBPaper00040986 (56):
- alr-1 (Homeobox ARX homolog alr-1)
- ama-1 (DNA-directed RNA polymerase II subunit RPB1)
- attf-4 (AT hook-containing protein attf-4)
- C25D7.10 (TPT domain-containing protein)
- C50F7.5 (Basic proline-rich protein)
- cdc-5L (Cell division cycle 5-like protein)
- ceh-16 (Homeobox protein engrailed-like ceh-16)
- ceh-21 (Homeobox protein ceh-21)
- ceh-41 (Homeobox domain-containing protein)
- ceh-43 (Homeobox domain-containing protein;Homeobox protein ceh-43)
- ceh-6 (Homeobox protein ceh-6)
- cep-1 (Transcription factor cep-1)
- cnd-1 (Neurogenic differentiation factor 1)
- dhhc-10 (Palmitoyltransferase)
- die-1 (C2H2-type domain-containing protein)
- dsl-1 (Delta-like protein dsl-1)
- egl-27 (Egg-laying defective protein 27;GATA-type domain-containing protein)
- egl-5 (Homeobox protein egl-5)
- elt-1 (GATA-type domain-containing protein;Transcription factor elt-1)
- elt-6 (Transcription factor elt-6)
- eor-1 (C2H2-type domain-containing protein;Zinc finger protein)
- F21D5.9 (C2H2-type domain-containing protein)
- fkh-4 (Forkhead box protein fkh-4)
- gadr-1 (pseudo)
- ges-1 (Gut esterase 1)
- glp-1 (glp-1/Notch intracellular domain)
- lin-26 (Transcription factor lin-26)
- lin-39 (Homeobox protein lin-39)
- lsy-27 (Zinc finger protein lsy-27)
- mab-5 (Homeobox protein mab-5)
- madf-10 (MADF domain-containing protein)
- mnm-2 (Zinc finger protein mnm-2)
- moe-3 (CCCH-type zinc finger protein moe-3)
- myrf-2 (Myelin regulatory factor homolog 2, N-terminal)
- nfyb-1 (Nuclear transcription factor Y subunit nfyb-1)
- nhr-171 (Nuclear receptor domain-containing protein)
- nhr-23 (Nuclear hormone receptor family member nhr-23)
- nhr-25 (Nuclear hormone receptor family member nhr-25)
- nhr-49 (NR LBD domain-containing protein;Nuclear hormone receptor family member nhr-49)
- nhr-68 (NR LBD domain-containing protein;Nuclear hormone receptor family member nhr-68)
- nhr-69 (Nuclear hormone receptor family member nhr-69)
- pal-1 (Homeobox protein pal-1)
- pgp-3 (Multidrug resistance protein pgp-3)
- pha-4 (Defective pharyngeal development protein 4)
- R144.3 (C2H2-type domain-containing protein)
- rad-54.L2 (Helicase ARIP4;Helicase ATP-binding domain-containing protein)
- rbm-26 (C3H1-type domain-containing protein;RRM domain-containing protein)
- saeg-2 (Suppressor of activated egl-4 protein 2)
- sdz-28 (BTB domain-containing protein)
- sup-37 (C2H2-type domain-containing protein)
- swsn-7 (ARID domain-containing protein;SWI/SNF chromatin remodeling complex subunit swsn-7)
- tbx-8 (T-box transcription factor tbx-8)
- tps-2 (Alpha,alpha-trehalose-phosphate synthase;Trehalose-6-phosphate phosphatase C-terminal domain-containing protein)
- ttx-3 (LIM/homeobox protein ttx-3)
- unc-130 (Forkhead box protein unc-130)
- zip-8 (bZIP transcription factor 8)
